Organism: Dictyostelium discoideum
Source: Gene Ontology annotations
Aspect: biological process
Evidence codes: IBA biological aspect of ancestor

Genes annotated directly (2):
- DDB_G0278551 (hypothetical protein): involved in, IBA
- DDB_G0280371 (hypothetical protein): involved in, IBA

Further genes annotated to more specific terms (6):
DDB_G0271730, DDB_G0282197, DDB_G0289259, DDB_G0292774, dgat1, dgat2

GO term: triglyceride metabolic process
The chemical reactions and pathways involving triglyceride, any triester of glycerol. The three fatty acid residues may all be the same or differ in any permutation. Triglycerides are important components of plant oils, animal fats and animal plasma lipoproteins.
Identifier: GO:0006641
Synonyms: triacylglycerol metabolic process; triacylglycerol metabolism; triglyceride metabolism
Parent terms: is a acylglycerol metabolic process
Child terms with annotated genes: triglyceride biosynthetic process (4); triglyceride catabolic process (2)
